Olea europaea: curated Gene Ontology annotations
Source: UniProt-GOA
Evidence codes: EXP inferred from experiment; IDA direct assay

extracellular region (cellular component, GO:0005576)
- D8VPP5 (Pectinesterase 1): located in, EXP PMID:20491902

nucleus (cellular component, GO:0005634)
- GLU (Oleuropein beta-glucosidase): located in, IDA PMID:28483880

(1->3)-beta-D-glucan catabolic process (biological process, GO:0006076)
- OLE9 (Glucan endo-1,3-beta-D-glucosidase): involved in, IDA PMID:11373288

protein complex oligomerization (biological process, GO:0051259)
- GLU: involved in, IDA PMID:28483880

IgG binding (molecular function, GO:0019864)
- OLE6 (Major pollen allergen Ole e 6): enables, IDA PMID:15358355

beta-glucosidase activity (molecular function, GO:0008422)
- GLU: enables, IDA PMID:28483880; enables, IDA PMID:25697790

glucan endo-1,3-beta-D-glucosidase activity (molecular function, GO:0042973)
- OLE9: enables, IDA PMID:11373288

pectinesterase activity (molecular function, GO:0030599)
- D8VPP5: enables, EXP PMID:20491902

protein homodimerization activity (molecular function, GO:0042803)
- OLE9: enables, IDA PMID:11373288
